# UAAGACG

Organism: Mus musculus
Source: miEAA, miRBase Seed family mature

microRNAs (2):
mmu-miR-208b-3p mmu-miR-208a-3p
